Organism: Homo sapiens
Source: ChEA3 tissue library, skin
Content: genes co-expressed with the factor in samples of this tissue

Co-expressed genes (300):
RHOT2, ATP13A1, PPP1R16A, MZF1, GOLGA2P7, PDCD11, KLHL17, KAT2A, GLI4, SMG5, RHPN1, SNRNP70, CLASRP, TAF1C, INO80E, MTA1, NEURL4, CCNL2, NSUN5P1, DHX34, TNPO2, MAN2C1, DUS1L, ARFGAP1, MAPK8IP3,
MYO19, ENGASE, LENG8, ACIN1, WASH2P, PAQR6, ATAD3B, PICK1, ACADVL, TRMT1, PLXNB3, TMEM259, SNAPC4, FAM193B, DDX11, ANAPC2, PILRB, INTS1, SYMPK, TEPSIN, CCAR2, SCRIB, RP11-206L10.2, USP21, SKIC2,
FBXL6, AP1G2, AL589743.1, PHB2, TRABD, SUGP2, MOGS, GCN1, ZFTRAF1, SIN3B, SLC75A1, SLC25A29, DCAF15, AKAP8L, RP11-262H14.5, TAF6L, STRN4, PCNX3, PLXNB1, WASH6P, SLC6A10P, EML3, NDOR1, GOLGA2P10, TELO2,
ZNF316, CRTC2, FBF1, USP19, MST1P2, HGS, MIGA2, WDR90, NPHP4, MIB2, AGAP3, DAZAP1, PCDHA3, CPSF7, ZXDC, MST1, FBXL19, PPAN, STARD3, POLRMT, NISCH, CDC37, CLK2, TRAP1, KMT2B,
HDAC10, PCDHA8, PNKP, FBXO41, E2F4, TRPV4, TRMT2A, MYH13, NOC2L, SH3GLB2, AC136616.1, RP11-299H22.3, AKT2, PKD1P6, GIGYF1, STX16-NPEPL1, ATXN7L3, HERC2P2, CAPN15, INTS3, SLC26A6, ILF3, XRCC3, AC073091.2, INTS11,
WASH7P, MED24, WASH3P, PES1P1, MYBBP1A, MTA2, ADAM15, FAM229A, GOLGA8A, MIIP, CEP170B, LMNTD2, CCDC61, HSF1, TMPRSS5, MYH4, OR51I1, SUCLA2P2, RP11-335E8.1, QTRT1, SRSF1P1, ARRDC1, WWP2, RP11-22B23.1, FAM27E3,
GIT1, SGSM2, MATCAP1, RP11-601H16.1, NBPF5P, ATXN2L, GS1-600G8.4, AKAP8P1, WDR6, TMEM86B, CTD-2269E23.3, NOP9, PAN2, LTBP4, KIFC2, PCDHA2, TMEM94, EIF3FP1, TRAF7, ZNF783, ATXN3L, DHX38, DCAF8, ZNF512B, MICALL2,
CYP2D8P, OR51M1, OR52D1, EME2, OR10D3, RECQL5, PYGO2, IRF3, PHF2P2, EYA4, OR51B8P, CLUH, AXIN1, BRD9, DVL1, PACSIN3, HMGXB3, GGT7, OR51B3P, MED15P1, MUS81, OR8D1, RP11-152F13.13, OR51B2, ZMIZ2,
REXO1, RP11-467M13.3, YJEFN3, DENND4B, ZNF598, OR51Q1, NUDT8, CYTH2, GTF2IP13, PRSS33, WDR27, SF3A2, OR51B6, CPT1B, OR8G2P, DHRS11, ERF, SPATA25, NFYAP1, PCDHA7, OR8D2, ELMO3, CXXC1, DGKZ, E4F1,
RNF126, PRKCSH, RP11-42L13.3, PLEKHG5, FAR2P4, MOV10, ZNF653, DDR1, CDK10, MED15P7, GAK, RP11-536C10.10, CPSF1, ZMYND8, SRRT, EPHB4, OR51I2, VARS2, AC104389.31, DUXAP9, WDR5, GRK2, LIME1, EWSR1, UBE2J2,
SREBF2, DTX3, TAFAZZIN, TRAPPC14, OR8G3, U2AF2, CAD, OR8B8, STK11IP, SLC35H1, DDX12P, PMPCAP1, ZNF205, CLPSL1, NOL6, PCDHA11, MAU2, GRK6, OR8G1, RP11-419C19.3, OGFOD2, SCAP, SYTL5, GTF2H4, CENPT,
MYH1, USP20, GALNT2, DDX54, POLD1, MRM1, BAGE2, COL9A3, TRIM11, C20orf204, RP11-275A14.1, EPS8L2, SLC25A39, BAG6, NBPF4, OR51J1, UBALD1, CSNK1G2, NF1P8, UPF1, CDK16, OR8B4, TYK2, POLG, CEP131

Transcription factor: ZNF692 (zinc finger protein 692)
